Organism: Escherichia coli K-12
Source: iModulonDB, PRECISE 278
Method: independent component analysis of RNA-seq profiles; genes with weights of opposite sign move in opposite directions

Genes (37):
- livJ (branched chain amino acid/phenylalanine ABC transporter periplasmic binding protein): weight -0.205
- alaE (L-alanine exporter): weight +0.204
- livK (L-leucine/L-phenylalanine ABC transporter periplasmic binding protein): weight -0.199
- livH (branched chain amino acid/phenylalanine ABC transporter membrane subunit LivH): weight -0.192
- livM (branched chain amino acid/phenylalanine ABC transporter membrane subunit LivM): weight -0.190
- livG (branched chain amino acid/phenylalanine ABC transporter ATP binding subunit LivG): weight -0.189
- livF (branched chain amino acid/phenylalanine ABC transporter ATP binding subunit LivF): weight -0.178
- dadX (alanine racemase 2): weight +0.150
- yhjE (putative transporter YhjE): weight -0.147
- dadA (D-amino acid dehydrogenase): weight +0.142
- dtpA (dipeptide/tripeptide:H(+) symporter DtpA): weight +0.142
- metE (cobalamin-independent homocysteine transmethylase): weight -0.135
- eco (serine protease inhibitor ecotin): weight +0.134
- oppB (murein tripeptide ABC transporter/oligopeptide ABC transporter inner membrane subunit OppB): weight +0.127
- yqeG (putative transporter YqeG): weight +0.125
- oppC (murein tripeptide ABC transporter/oligopeptide ABC transporter inner membrane subunit OppC): weight +0.117
- sdaC (L-serine:H(+) symporter): weight +0.117
- oppD (murein tripeptide ABC transporter/oligopeptide ABC transporter ATP binding subunit OppD): weight +0.116
- stpA (DNA-binding transcriptional repressor StpA with RNA chaperone activity): weight -0.116
- sdaB (L-serine deaminase II): weight +0.110
- oppA (oligopeptide ABC transporter periplasmic binding protein): weight +0.108
- oppF (murein tripeptide ABC transporter/oligopeptide ABC transporter ATP binding subunit OppF): weight +0.107
- ilvC (ketol-acid reductoisomerase (NADP(+))): weight -0.098
- kbl (2-amino-3-ketobutyrate CoA ligase): weight +0.094
- ilvI (acetolactate synthase/acetohydroxybutanoate synthase, catalytic subunit): weight -0.091
- leuE (leucine exporter): weight +0.091
- tdh (threonine dehydrogenase): weight +0.090
- ilvH (acetolactate synthase/acetohydroxybutanoate synthase, regulatory subunit): weight -0.089
- yjbJ (putative stress response protein YjbJ): weight +0.077
- ydgI (putative arginine:ornithine antiporter): weight +0.075
- ydeE (dipeptide exporter): weight +0.074
- dtpB (dipeptide/tripeptide:H(+) symporter DtpB): weight +0.073
- lysU (lysyl-tRNA synthetase): weight +0.072
- emrD (multidrug efflux pump EmrD): weight +0.070
- sstT (serine/threonine:Na(+) symporter): weight +0.068
- ddlA (D-alanine--D-alanine ligase A): weight +0.062
- sdaA (L-serine deaminase I): weight +0.060

iModulon: Lrp
Regulator: Lrp
Function: Amino acid and peptide transport
Category: Amino Acid and Nucleotide Biosynthesis
